NADHX epimerase activity (GO:0052856)
Homo sapiens, miEAA, GO Annotations indirect mature

microRNAs (1):
hsa-miR-20a-5p
